microRNA set: thiamine phosphate phosphatase activity (GO:0042131)
Species: Homo sapiens
Database: miEAA, GO Annotations indirect mature

microRNAs (26):
hsa-let-7b-5p, hsa-miR-320a-3p, hsa-miR-320b, hsa-miR-320c, hsa-miR-320d, hsa-miR-320e, hsa-miR-3672, hsa-miR-3926, hsa-miR-3973, hsa-miR-4429, hsa-miR-4524a-3p, hsa-miR-4524b-3p, hsa-miR-4731-5p, hsa-miR-5197-5p, hsa-miR-539-5p, hsa-miR-548l, hsa-miR-548s, hsa-miR-637, hsa-miR-6751-5p, hsa-miR-6752-5p, hsa-miR-6803-5p, hsa-miR-6835-5p, hsa-miR-6842-5p, hsa-miR-6864-3p, hsa-miR-6881-5p,
hsa-miR-7110-5p
